Organism: Mus musculus
Source: miEAA, miRWalk GO mature

microRNAs (20):
- mmu-miR-125b-5p
- mmu-miR-136-5p
- mmu-miR-146a-5p
- mmu-miR-149-5p
- mmu-miR-17-5p
- mmu-miR-181a-5p
- mmu-miR-19b-3p
- mmu-miR-206-3p
- mmu-miR-223-3p
- mmu-miR-26a-5p
- mmu-miR-298-5p
- mmu-miR-301b-3p
- mmu-miR-30e-5p
- mmu-miR-340-5p
- mmu-miR-34b-5p
- mmu-miR-351-5p
- mmu-mir-483
- mmu-miR-758-3p
- mmu-miR-9-5p
- mmu-miR-92a-3p

microRNA set: GO0007254 jnk cascade
